# negative regulation of cellular protein metabolic process (GO:0032269)

Organism: Caenorhabditis elegans
Source: WormEnrichr library GO Biological Process GeneRIF Predicted zscore
Set type: genes predicted for the term from their co-expression with genes already linked to it

Genes (200):
cdka-1, lin-59, unc-77, unc-36, unc-33, klp-4, max-1, tbc-16, let-526, unc-7, rig-3, myrf-2, unc-44, pdfr-1, slo-1, unc-41, nrx-1, mig-38, F32B5.7, ckr-2, unc-16, klc-2, rhgf-1, tub-2, gbb-1,
hif-1, unc-80, pde-4, cha-1, dgk-1, grk-2, unc-51, C03H5.6, lad-2, jph-1, exp-2, gpcp-1, unc-73, gar-2, rbf-1, cest-19, inx-1, lrk-1, frm-3, madd-2, unc-31, dep-1, unc-2, unc-103, unc-53,
gfrl-1, mpz-1, marc-5, gei-8, arcp-1, magi-1, mgl-2, F54G2.1, seb-3, daf-3, mig-39, egl-10, ilcr-1, unc-10, dyn-1, T28D6.5, B0198.3, unc-9, gap-1, rimb-1, dpy-21, sad-1, kvs-3, nsy-1, lin-14,
pde-1, dgk-3, eat-4, unc-104, jip-1, glc-3, kcnl-1, ida-1, cpna-5, syd-1, trk-1, zfp-1, H11E01.3, K09F5.6, egl-2, gogo-1, M03C11.1, clh-2, sipa-1, attf-4, H10E21.5, nlr-1, Y39G10AR.11, rig-1, kcnl-3,
pll-1, Y54G2A.26, rbc-1, zoo-1, dgk-5, nhr-157, pitp-1, K05F1.6, ldb-1, bug-1, miz-1, trp-2, unc-70, twk-2, zfh-2, rpy-1, dop-5, qui-1, ncam-1, W03G11.4, hda-4, unc-13, syg-1, ptl-1, tax-6,
tbc-8, ncx-4, lin-2, rgs-6, camt-1, F54C8.6, aex-3, zag-1, nep-21, daf-5, rpm-1, F28E10.1, lin-17, ZK287.1, lgc-39, egl-8, plx-1, DH11.5, M02E1.1, nep-11, C34F6.10, ddr-2, cla-1, tpa-1, gpb-1,
shn-1, Y43F8C.3, ctbp-1, wdfy-3, cfi-1, cdh-1, nhr-1, abts-3, C24A8.6, plx-2, F46H5.4, lev-10, toe-4, jac-1, frm-8, F10E7.9, unc-64, ptp-3, dip-2, Y64G10A.7, apa-2, olrn-1, che-12, unc-18, sma-9,
egl-19, ptp-1, dmsr-8, nca-2, fmil-1, mfsd-6, R04E5.8, unc-79, sup-37, T28D6.4, cls-3, ten-1, unc-14, grk-1, exc-7, gpa-7, plc-1, kpc-1, mgl-3, tba-5, pde-3, che-3, jnk-1, spc-1, tmc-1
